G protein-coupled ADP receptor activity
Rattus norvegicus, Gene Ontology annotations

Combining with ADP and transmitting the signal across the membrane by activating an associated G-protein; promotes the exchange of GDP for GTP on the alpha subunit of a heterotrimeric G-protein complex.

Identifier: GO:0001621
Parent terms: is a G protein-coupled purinergic nucleotide receptor activity
Aspect: molecular function
Evidence codes: IBA biological aspect of ancestor; IDA direct assay; IEA electronic annotation; ISO sequence orthology

Genes annotated directly (3):
- P2ry1 (purinergic receptor P2Y1): enables, IDA PMID:20847060; IBA; IEA; ISO
- P2ry12 (purinergic receptor P2Y12): enables, IDA PMID:11196645; ISO
- P2ry6 (pyrimidinergic receptor P2Y6): enables, IBA; ISO
